GO term: sphingosine catabolic process
Species: Pseudomonas aeruginosa PAO1
Database: Gene Ontology annotations
Description: The chemical reactions and pathways resulting in the breakdown of sphingosine (sphing-4-enine), trans-D-erytho-2-amino-octadec-4-ene-1,3-diol, a long chain amino diol sphingoid base that occurs in most sphingolipids in animal tissues.
Identifier: GO:0051872
Synonyms: (4E)-sphing-4-enine catabolic process; (4E)-sphing-4-enine catabolism; sphing-4-enine catabolic process; sphing-4-enine catabolism
Parent terms: is a sphingosine metabolic process; is a diol catabolic process; is a sphingoid catabolic process
Aspect: biological process
Evidence codes: IDA direct assay; IMP mutant phenotype

Genes annotated directly (6):
- PA5328 (mono-heme cytochrome C): involved in, IDA PMID:24465209
- PA5326 (hypothetical protein): involved in, IMP PMID:24465209
- PA5324 (transcriptional regulator): involved in, IDA PMID:24465209
- PA5327 (oxidoreductase): involved in, IDA PMID:24465209
- PA0845 (neutral ceramidase): involved in, IDA PMID:24465209
- PA5325 (hypothetical protein): involved in, IDA PMID:24465209
